TSHZ3 (teashirt zinc finger homeobox 3)
Homo sapiens, ChEA3 tissue library, fibroblast

Content: genes co-expressed with the factor in samples of this tissue

Co-expressed genes (299):
TRIM8, MEF2D, IQSEC1, ANTXR1, SH3PXD2A, PCDHGC3, RALBP1, TNS1, PTPN21, MAP4K4, MAPKAPK2, CLMP, KIRREL1, COL27A1, SH3PXD2B, PPARD, ANTXR2, ZMIZ1, CLIP2, MAN2B2, MMP2, CSGALNACT2, PHC2, DNAAF8, NAV1,
NFIX, AOC4P, BACE1, SPRYD3, NCS1, SKI, ZEB1, NFIC, GLIS2, PDGFRB, JAK1, TMEM14DP, WWTR1, ADAMTS14, ADAM12, ABL1, RASA3, PACS1, STK10, RP11-771F20.1, TIMP2, PMEPA1, MTND1P15, SMARCE1P1, CLIP3,
ARHGAP31, STAT5A, PTK7, BGN, AGPAT3, LAMB1, GPR161, RP3-342P20.2, ZCCHC24, PRRX1, CH17-184J24.1, ADAMTS2, OLFML2B, NUMBL, VDR, ARHGAP21, WIPF1, IL1R1, AEBP1, COL6A3, ANGPTL2, SH3BP4, ARHGEF18, FGF9, RIN3,
LOXL1, LTBP2, AC012493.1, HMGB1P45, KIF13A, PRDM8, MICAL2, SETD7, RAPGEF1, EMILIN1, PXDN, RP11-434D12.1, AC068657.2, TRAK2, DVL3, TRIM44, PCDHGB7, SEC24D, MAP1A, NCBP3, RAB11FIP5, TGFB1, RFTN1, FHIP2B, MICAL1,
SASH1, COL6A1, SSC5D, LENG9, ARHGEF40, DZIP1, TBC1D2B, EVC, CCN4, MAP4, MXRA5, SELENON, YPEL2, PALM2AKAP2, RP11-438J1.1, MMP14, TAMALIN, NDRG1, PCDHGA11, MPRIP, C11orf96, ZNF469, SH3GL1, ABR, PCDHGB3,
RIPOR1, OSBPL5, CCNY, ZHX3, OSMR, SCARB2, SETD1B, RP11-465N4.2, KIAA0930, SEC16A, PFKFB3, COL5A1, RP4-657E11.10, COL6A2, MYO9B, CD248, FMNL3, BAG3, PLXNA1, VEGFA, STARD13, SERPING1, MTND3P25, TNRC18, MLXIP,
BOC, RASSF8, PALLD, ITPRIP, C6orf89, FBXL7, SIRPA, STRADA, NDST1, OSBP, TGFBR2, PARVA, GLIS3, PDZRN3, BCL9L, VCAN, LATS2, BAHCC1, FUT8, RAB11FIP3, FNDC3B, ABHD2, TNS2, FKBP10, SPON1,
SPDYE21, FURIN, MFAP4, PPP1R18, GNB1, EGFR, KDM6B, RASD1, FOXJ2, LRP1, COL10A1, DAB2, RP11-586D5.3, RP11-305B6.1, AFF4, DOCK1, COL3A1, ARHGAP23, ECE1, WASF2, CRYBG3, UBE2Q1, YLPM1, ADGRA2, FNDC1,
SNX9, ARHGAP35, TLN1, NCOR2, AC090094.1, NID1, RP11-546B8.5, SIK3, ATN1, FN1, FAM20C, SLFN5, TGFB3, PLXND1, PLXNA3, ALDH1L2, ABCA2, SLC25A15, MAN2A1, AC098614.1, RAB11FIP2, CUX1, SBNO2, KANK2, ZNF358,
JCAD, MTCYBP19, CIC, DLGAP4, SCARF2, RPL21P112, CDC42BPB, PRKACA, MAP1S, UNC5B, RCVRN, TECPR2, CCDC6, ZCCHC14, SERTAD2, LAMC1, EPB41L2, COL1A1, HSPG2, TRAF3, FOSL2, MXRA8, KBTBD12, TMEM131, CYP7B1,
VGLL4, PCYT1A, CREB3L2, TAB2, H6PD, CTDSP2, NLGN2, TBC1D9B, FZD1, MXRA7, DRP2, GBF1, CIZ1, DAB2IP, UBE2H, PCDHGA12, EFHC2, LRCH1, PLEKHG2, TCAF1, PLBD2, ATRN, FILIP1L, INSYN2B, PPFIBP1,
EP400, RUNX1, EPAS1, PPP2R5B, WIZ, PDGFRA, TSPAN9, ANO6, PRKG1, ZFP36L1, DLL1, ISLR, SOBP, GMIP, MRC2, BMPR2, WDR26, CSRNP1, MARF1, TNIP1, VPS13D, MAN1A1, CREB5, ADAMTS12
